Organism: Canis lupus familiaris
Source: Gene Ontology annotations
Aspect: biological process
Evidence codes: IEA electronic annotation; ISS sequence or structural similarity

Genes annotated directly (1):
- ZP3 (zona pellucida glycoprotein 3): involved in, IEA; ISS

GO term: positive regulation of type IV hypersensitivity
Any process that activates or increases the frequency, rate or extent of type IV hypersensitivity, a type of inflammatory response.
Identifier: GO:0001809
Synonyms: up regulation of type IV hypersensitivity; up-regulation of type IV hypersensitivity; upregulation of type IV hypersensitivity
Parent terms: is a regulation of type IV hypersensitivity; is a positive regulation of T cell mediated immunity; is a positive regulation of hypersensitivity
Regulates: positively regulates type IV hypersensitivity
